Disease: Diamond-Blackfan anemia 1
Species: Xenopus laevis
Database: Alliance of Genome Resources disease annotations
Description: A Diamond-Blackfan anemia that has material basis in heterozygous mutation in the RPS19 gene on chromosome 19q13.2.
Identifier: DOID:0111895
Synonyms: DBA1; RPS19-related Diamond-Blackfan anemia
Parent terms: is a autosomal dominant disease; is a Diamond-Blackfan anemia
Evidence codes: IEA electronic annotation

Associated genes (2):
- rps19.L (ribosomal protein S19 L homeolog): implicated via orthology, IEA based on RPS19 (Hsa)
- rps19.S (ribosomal protein S19 S homeolog): implicated via orthology, IEA based on RPS19 (Hsa)
